ML315
Homo sapiens, Probes & Drugs

Targets (5):
- DYRK1B (dual specificity tyrosine phosphorylation regulated kinase 1B): biochemical pActivity 5.94
- CLK2 (CDC like kinase 2): inhibitor; biochemical pActivity 6.64
- CLK4 (CDC like kinase 4): inhibitor; biochemical pActivity 7.17
- CLK1 (CDC like kinase 1): inhibitor; biochemical pActivity 7.17
- DYRK1A (dual specificity tyrosine phosphorylation regulated kinase 1A): inhibitor; biochemical pActivity 6.55
